Arabidopsis lyrata: curated Gene Ontology annotations
Source: UniProt-GOA
Evidence codes: IMP mutant phenotype

rejection of self pollen (biological process, GO:0060320)
- SCR37 (Defensin-like SRCA-homolog protein): involved in, IMP PMID:19300485
